'de novo' GDP-L-fucose biosynthetic process (GO:0042351)
Homo sapiens, miEAA, GO Annotations indirect mature

microRNAs (30):
- hsa-miR-1231
- hsa-miR-1307-3p
- hsa-miR-1908-5p
- hsa-miR-218-5p
- hsa-miR-26b-5p
- hsa-miR-302c-5p
- hsa-miR-3128
- hsa-miR-3143
- hsa-miR-3150a-5p
- hsa-miR-3150b-5p
- hsa-miR-3180
- hsa-miR-3180-3p
- hsa-miR-3196
- hsa-miR-346
- hsa-miR-3622a-5p
- hsa-miR-3622b-5p
- hsa-miR-4423-3p
- hsa-miR-4720-5p
- hsa-miR-4799-3p
- hsa-miR-4803
- hsa-miR-496
- hsa-miR-5582-5p
- hsa-miR-5588-5p
- hsa-miR-654-3p
- hsa-miR-663a
- hsa-miR-6787-5p
- hsa-miR-6812-3p
- hsa-miR-6816-5p
- hsa-miR-6868-5p
- hsa-miR-744-5p
